Effector T(Teff) cell, Undefined, Melanoma
Mus musculus, CellMarker 2.0

Cell Ontology: CL:0000911
Papers: Low-dose targeted radionuclide therapy renders immunologically cold tumors responsive to immune checkpoint blockade. Science translational medicine 2021 (PMID 34261797)
Tissue: Undefined
Condition: Melanoma

Marker genes (1):
- CD8: experiment (PMID 34261797)
